cerebral folate receptor alpha deficiency
Homo sapiens, Alliance of Genome Resources disease annotations

A vitamin metabolic disorder that has material basis in mutations in the folate receptor 1 (FOLR1) gene coding for folate receptor alpha (FRalpha), is located in the brain and is characterized by progressive movement disturbance, psychomotor decline, and epilepsy.

Identifier: DOID:0050719
Synonyms: cerebral folate deficiency; CEREBRAL FOLATE TRANSPORT DEFICIENCY; FOLR1-RELATED CONDITION; NCFTD; neurodegeneration due to cerebral folate transport deficiency
Parent terms: is a vitamin metabolic disorder; is a autosomal recessive disease; is a neuroaxonal dystrophy
Evidence codes: IAGP association of genotype and phenotype

Associated genes (1):
- FOLR1 (folate receptor alpha): implicated, IAGP
